Anthropoides virgo: curated Gene Ontology annotations
Source: UniProt-GOA
Evidence codes: ISS sequence or structural similarity

mitochondrial inner membrane (cellular component, GO:0005743)
- MT-CYB (Cytochrome b): located in, ISS
